Organism: Candidozyma auris
Source: Gene Ontology annotations
Aspect: molecular function
Evidence codes: IMP mutant phenotype

Genes annotated directly (1):
- GDH2: enables, IMP PMID:38178569

GO term: L-glutamate dehydrogenase (NAD+) activity
Catalysis of the reaction: L-glutamate + NAD+ + H2O = 2-oxoglutarate + NH4+ + NADH + H+.
Identifier: GO:0004352
Parent terms: is a L-glutamate dehydrogenase [NAD(P)+] activity
